histone H3K23 acetyltransferase activity
Canis lupus familiaris, Gene Ontology annotations

Catalysis of the reaction: acetyl-CoA + histone H3 L-lysine (position 23) = CoA + histone H3 N6-acetyl-L-lysine (position 23).

Identifier: GO:0043994
Synonyms: histone acetylase activity (H3-K23 specific); histone acetyltransferase activity (H3-K23 specific); histone H3-K23 acetyltransferase activity; histone lysine N-acetyltransferase activity (H3-K23 specific)
Parent terms: is a histone H3 acetyltransferase activity
Aspect: molecular function
Evidence codes: IEA electronic annotation

Genes annotated directly (1):
- KAT7 (lysine acetyltransferase 7): enables, IEA
